SLC25A13
Homo sapiens, miEAA, miRTarBase mature

microRNAs (9):
hsa-let-7b-5p, hsa-miR-10a-5p, hsa-miR-122b-5p, hsa-miR-142-3p, hsa-miR-186-5p, hsa-miR-4255, hsa-miR-605-5p, hsa-miR-96-3p, hsa-miR-98-5p
